Organism: Caenorhabditis elegans
Source: Alliance of Genome Resources curated wild-type expression

Genes expressed here (6):
- egl-18 (Putative transcription factor egl-18): (Nematoda Life Stage, in situ reporter) PMID:11532911
- egl-43 (Zinc finger protein egl-43): (Nematoda Life Stage, in situ reporter) PMID:24039608
- med-1 (GATA-type domain-containing protein): (Nematoda Life Stage, in situ reporter) PMID:11463373
- pha-4 (Defective pharyngeal development protein 4): (Nematoda Life Stage, immunohistochemistry) PMID:9649499
- hlh-2 (Helix-loop-helix protein hlh-2): (Nematoda Life Stage, immunohistochemistry) PMID:9187144
- elt-6 (Transcription factor elt-6): (Nematoda Life Stage, in situ reporter) PMID:11532911

Structure: MSaaaa
embryonic cell
Identifier: WBbt:0005894
Parent terms: is a embryonic cell
